hsa-miR-340-5p (part 2 of 2)
Homo sapiens, DIANA-TarBase v9

Targets supported by RNA-Seq, continued:
APOLD1, APPL1, ARAP3, ARHGAP11A, ARHGAP11A-SCG5, ARHGAP11B, ARHGAP18, ARHGAP19, ARHGAP22, ARHGDIA, ARHGEF2, ARHGEF28, ARHGEF39, ARHGEF40, ARHGEF6, ARID3B, ARL13B, ARL6IP1, ARL6IP5, ARLN, ARMCX6, ARNT2, ARPC5, ARPP19, ARSB,
ARSJ, AS3MT, ASAP2, ASDURF, ASF1B, ASIC1, ASL, ASPH, ASPM, ATAD3A, ATAD3B, ATAD5, ATF5, ATG16L2, ATIC, ATL1, ATP11B, ATP1A2, ATP1B3, ATP23, ATP2B1, ATP5MC1, ATP5PB, ATP6V0E2, ATP6V1A,
ATP8B3, ATPAF1, AUNIP, AURKA, AURKB, AVL9, AVPI1, AXL, AZI2, B3GALNT1, B4GALNT1, B4GALT4, BAG4, BAK1, BARD1, BAZ1A, BBS4, BCAP29, BCAS4, BCAT1, BCL2L12, BCS1L, BDH1, BDKRB1, BDKRB2,
BEND3, BEND6, BEND7, BHMT2, BIRC3, BIRC5, BLID, BLM, BLOC1S6, BLVRA, BMPER, BNC1, BNIP2, BNIP3, BOLA2, BOLA3, BORCS8, BRCC3, BRI3BP, BRIP1, BRIX1, BRMS1, BTD, BUB1, BUB1B,
BYSL, C16orf95, C18orf32, C18orf54, C1D, C1GALT1, C1GALT1C1, C1orf21, C1orf216, C1QBP, C1QTNF2, C1RL, C21orf58, C2orf68, C4orf46, C5, C5orf34, C5orf63, C6orf132, C8orf88, C9orf40, CA12, CACNA1A, CACNA2D1, CACUL1,
CACYBP, CAD, CALM2, CAMK1, CAMK2N1, CAMKK1, CANX, CAPG, CAPN2, CARD10, CARD6, CARNMT1, CARS2, CASP3, CASP6, CASS4, CAV1, CAV2, CAVIN2, CAVIN3, CBR1, CBR3, CBR4, CBX2, CBX5,
CBX6, CCBE1, CCDC126, CCDC137, CCDC138, CCDC15, CCDC150, CCDC152, CCDC18, CCDC34, CCDC61, CCDC69, CCDC77, CCDC80, CCDC86, CCDC9B, CCHCR1, CCL2, CCN2, CCN3, CCNA2, CCNB1, CCNB2, CCND3, CCNE1,
CCNE2, CCNF, CCNYL1, CCR10, CCT2, CCT3, CCT4, CCT5, CCT6A, CCT7, CD109, CD248, CD274, CD2AP, CD55, CD68, CDA, CDC20, CDC25A, CDC25B, CDC25C, CDC42EP2, CDC45, CDC6, CDC7,
CDCA2, CDCA3, CDCA4, CDCA5, CDCA7, CDCA8, CDCP1, CDH4, CDK1, CDK15, CDK2, CDKN2C, CDKN2D, CDKN3, CDT1, CEACAM19, CEBPZOS, CEND1, CENPA, CENPE, CENPF, CENPH, CENPK, CENPM, CENPN,
CENPO, CENPQ, CENPU, CENPV, CENPW, CENPX, CEP128, CEP152, CEP250, CEP44, CEP55, CEP72, CEP78, CEP83, CEP85, CEP97, CERS1, CES4A, CFAP251, CFAP298, CFAP45, CFAP54, CFAP57, CFAP97, CFL2,
CGAS, CHAF1A, CHAF1B, CHEK2, CHLSN, CHRNA1, CHRNA5, CHST14, CHST7, CHTF18, CIAO2A, CIP2A, CISD2, CISD3, CIT, CITED2, CKAP2, CKAP2L, CKB, CKS1B, CKS2, CLCC1, CLDN1, CLDN11, CLDN4,
CLEC14A, CLEC2D, CLGN, CLIC1, CLIP4, CLMP, CLN6, CLP1, CLSPN, CLUH, CMKLR2, CMSS1, CNBP, CNIH3, CNOT10, CNRIP1, CNTF, CNTNAP1, CNTRL, COA1, COASY, COL15A1, COMMD10, COMT, COPS3,
COPS6, COQ10A, COQ2, COQ3, CORO1A, CORO1C, CORO2A, CORO2B, COX20, CPA4, CPAMD8, CREB3L2, CREB3L4, CREBL2, CRLF3, CRYBG1, CRYL1, CSDC2, CSE1L, CSKMT, CSPG4, CSTF2, CTF1, CTPS1, CTSL,
CTSS, CXCL5, CXCL8, CYB561D1, CYB5D2, CYCS, CYP1B1, CYP2S1, CYP4V2, CYP51A1, CYTL1, DARS2, DAW1, DAZAP1, DBF4, DBF4B, DBI, DBNDD1, DCAF16, DCC, DCK, DCLRE1B, DCPS, DCXR, DDHD2,
DDIAS, DDIT4L, DDO, DDX11, DDX21, DDX39A, DEF6, DENND2A, DENND3, DEPDC1, DES, DGKG, DHCR24, DHFR, DHFR2, DHODH, DHRS13, DHX37, DIAPH3, DIPK1A, DIS3L, DKC1, DLGAP5, DMAC2L, DMC1,
DMKN, DNA2, DNAAF4, DNAAF5, DNAJA3, DNAJB4, DNAJC24, DNAJC25-GNG10, DNAJC5, DNAJC9, DNASE1L1, DNM1, DNMBP, DNMT1, DOCK5, DOHH, DOK4, DONSON, DPF1, DPF3, DPM3, DPY19L2, DPY30, DPYSL3, DRAP1,
DRC8, DSG2, DSN1, DTD1, DTNA, DTYMK, DUSP5, DUSP6, DUT, DYNC1I2, DYNC2I2, DZIP3, E2F1, E2F2, E2F8, EBF2, EBNA1BP2, EBP, ECHDC3, ECI1, ECI2, ECPAS, EEF1E1, EEIG2, EFL1,
EFTUD2, EGFLAM, EHBP1L1, EHD1, EHD4, EID3, EIF1AX, EIF2S1, EIF3B, EIF4A1, EIF4E, EIF4EBP1, EIF5A, EIF5A2, EIF6, EIPR1, ELAC1, ELAC2, ELF4, ELOVL6, ELP1, EMB, EMC1, EMC9, EME1,
EME2, EML4, EMP3, ENDOG, ENO2, ENOSF1, ENPP1, EPB41L3, EPG5, EPHX4, EPOR, EPSTI1, ERCC6L, ERI2, ERICH5, ERLIN2, ERO1A, ESCO2, ESM1, ESPL1, ESYT1, ETV4, ETV5, EVA1A, EVI2A,
EVI2B, EXO1, EXOSC2, EXOSC5, EXOSC8, EXOSC9, EYA4, EZH2, EZR, F2RL1, F2RL2, F3, FAABTP, FABP5, FADS1, FADS2, FADS3, FAHD2B, FAIM, FAIM2, FAM111A, FAM111B, FAM114A2, FAM131A, FAM162B,
FAM167A, FAM199X, FAM216A, FAM219A, FAM3C, FAM86B1, FAM86B2, FAM91A1, FANCA, FANCB, FANCD2, FANCE, FANCG, FANCM, FARSA, FARSB, FASN, FASTKD4, FBF1, FBL, FBLN7, FBXO27, FBXO34, FBXO43, FBXO45,
FBXO5, FBXW10B, FCHO1, FDFT1, FDPS, FEN1, FERMT1, FGD4, FGF5, FGFR4, FH, FHOD1, FHOD3, FIBIN, FIGNL1, FIRRM, FKBP14, FKBP3, FKBP4, FKBP5, FLNB, FLNC, FLOT2, FLVCR1, FMNL1,
FOSL1, FOXE1, FOXM1, FOXO4, FRMD5, FRMPD4, FRRS1, FSBP, FSCN1, FTL, FUBP1, FUS, FXN, FZD6, G0S2, G3BP2, G6PC3, G6PD, GAB2, GABRB1, GADD45GIP1, GALE, GALNT12, GALNT15, GALNT6,
GALNT7, GAPDH, GAS2L3, GAS6, GATC, GCDH, GCLM, GCNT1, GDF5, GEMIN2, GEMIN5, GEN1, GFPT2, GFRA1, GINS1, GINS2, GINS3, GINS4, GJC1, GJC2, GK, GKAP1, GLA, GLB1L, GLCE,
GLIS1, GLO1, GLRB, GLRX, GLT8D2, GLYR1, GMFB, GMNC, GMNN, GNAQ, GNB1L, GNG10, GNG11, GNG12, GNG2, GNL3, GNL3L, GNPDA2, GNPNAT1, GOLM1, GON7, GOSR1, GPAA1, GPAM, GPAT3,
GPATCH11, GPATCH4, GPBP1L1, GPC5, GPD2, GPER1, GPI, GPKOW, GPR180, GPR3, GPR39, GPR68, GPRIN1, GPSM2, GPSM3, GRAMD1B, GRAMD1C, GREM1, GRPEL1, GRPR, GRSF1, GSG1, GSTCD, GSTO2, GTF2H2,
GTF3A, GTPBP4, GTSE1, GULP1, GYG1, GYG2, GYS1, H1-1, H1-10, H1-2, H1-3, H1-4, H1-5, H2AC11, H2AC12, H2AC13, H2AC14, H2AC15, H2AC16, H2AC17, H2AC18, H2AC20, H2AC21, H2AC25, H2AC4,
H2AC7, H2AC8, H2AJ, H2AX, H2AZ1, H2AZ2, H2BC11, H2BC12, H2BC13, H2BC14, H2BC15, H2BC17, H2BC18, H2BC21, H2BC26, H2BC3, H2BC4, H2BC5, H2BC6, H2BC7, H2BC8, H2BC9, H3-3A, H3-7, H3C1,
H3C11, H3C12, H3C13, H3C14, H3C15, H3C2, H3C3, H3C4, H3C6, H3C7, H3C8, H4C1, H4C12, H4C13, H4C14, H4C15, H4C2, H4C3, H4C4, H4C6, H4C8, H4C9, HACD2, HACL1, HADH,
HAS2, HASPIN, HAT1, HAUS2, HAUS3, HAUS4, HAUS5, HAUS8, HBE1, HBEGF, HDAC1, HDAC6, HDGF, HEATR1, HEATR3, HECW1, HECW2, HFE, HGH1, HGSNAT, HINT1, HIP1, HIRIP3, HJURP, HK1,
HKDC1, HLA-DPB1, HMBS, HMCES, HMGA1, HMGB1, HMGB2, HMGN1, HMGN2, HMGN4, HMMR, HMSD, HNRNPA1, HNRNPA1L3, HNRNPC, HNRNPD, HNRNPM, HNRNPR, HOPX, HOXA6, HOXA7, HOXB2, HOXC8, HPCAL1, HPDL,
HPF1, HPRT1, HROB, HS2ST1, HS3ST3A1, HSD11B1, HSD17B2, HSD17B7, HSP90B1, HSPA12A, HSPA1B, HSPA9, HSPD1, HTATIP2, HTRA3, HYI, HYLS1, HYOU1, IBTK, ICAM1, IDNK, IFI35, IFIT1, IFRD2, IFT56,
IGDCC3, IGF2BP3, IGFBP3, IGFBP6, IKBKE, IL11, IL13RA1, IL15, IL17RE, IL20RB, IL7R, ILF2, IMP4, IMPA2, INCENP, INHBE, INMT, INSIG1, INSYN2B, INTS13, IPO4, IPPK, IQGAP3, IRAK1, IRAK2,
ISCA1, ITGA10, ITGA3, ITGA4, ITGA7, ITGB3BP, ITPKA, ITPR3, ITPRIP, ITPRIPL1, JADE2, JAKMIP2, JPT1, JPT2, JUND, KAT14, KCNA3, KCNAB2, KCNAB3, KCNE4, KCNF1, KCNK2, KCNMA1, KCNQ5, KCTD9,
KDM1B, KDM4D, KHK, KIAA0586, KIAA1217, KIAA1549L, KIF11, KIF14, KIF15, KIF17, KIF18A, KIF20A, KIF20B, KIF22, KIF24, KIF27, KIF2C, KIF4A, KIF7, KIFC1, KIFC3, KLF17, KLF2, KLF5, KLHL13,
KLHL23, KLHL3, KNDC1, KNL1, KNSTRN, KNTC1, KPNA2, KRT19, KRT34, KRT80, KRTAP1-5, KRTAP2-3, KYAT1, KYNU, L1CAM, L2HGDH, LAMB3, LARP4, LBR, LCORL, LCTL, LDHA, LEPROTL1, LFNG, LHFPL5,
LHPP, LIF, LIFR, LIMA1, LIMD1, LIN54, LIN9, LITAF, LMAN2L, LMBRD2, LMNB1, LMNB2, LOXL1, LOXL3, LPCAT4, LPIN1, LPXN, LRIG1, LRP8, LRR1, LRRC2, LRRC75A, LRRC8D, LRRC8E, LRRN4CL,
LSM2, LSM4, LSM5, LSM6, LSS, LTBP1, LTK, LTV1, LY6K, LYPLA1, LYSET, LYSMD2, LZTS1, MAD2L1, MAFF, MAGI2, MAMLD1, MAMSTR, MANF, MAOA, MAP2K6, MAPK14, MARCHF3, MASTL, MATN3,
MAVS, MAZ, MB21D2, MBOAT1, MBP, MCCC1, MCFD2, MCM10, MCM3, MCM4, MCM5, MCM6, MCM7, MCM8, MCTP2, MCUB, MDC1, MDFIC, ME1, ME2, MED27, MEF2B, MELK, MEMO1, MESD,
MEST, METRNL, METTL1, METTL5, MFSD2A, MGARP, MGAT2, MGAT5B, MGLL, MGME1, MGST1, MIB1, MICOS10-NBL1, MIGA1, MILR1, MIMS2, MINDY1, MIPEP, MIS18A, MIS18BP1, MKI67, MLKL, MLLT11, MLPH, MMAB,
MMP1, MMP17, MMP24OS, MMS19, MMS22L, MNAT1, MND1, MNMIP1, MNS1, MOAP1, MOCOS, MOK, MPHOSPH6, MPHOSPH9, MPP1, MPP3, MPP4, MRE11, MRGPRF, MRM1, MRM2, MRPL1, MRPL12, MRPL14, MRPL15,
MRPL17, MRPL19, MRPL3, MRPL50, MRPL58, MRPS24, MRPS34, MRPS35, MRPS6, MRS2, MRTO4, MSH2, MSH5, MSH5-SAPCD1, MSH6, MSMO1, MSX1, MT-ATP6, MT-CO3, MT1E, MT2A, MTAP, MTBP, MTERF3, MTFMT,
MTFR2, MTG1, MTHFD2L, MTMR10, MTMR12, MTURN, MTX3, MUC1, MVK, MVP, MX1, MXD3, MYBBP1A, MYBL2, MYC, MYEF2, MYH15, MYO19, MYO1C, MYORG, MYPN, NAA15, NAA25, NAA38, NAA50,
NAALADL1, NABP1, NAE1, NALCN, NANS, NARS2, NASP, NAT10, NAV1, NAV2, NBN, NCAPD2, NCAPH, NCAPH2, NCEH1, NCF2, NCKIPSD, NCLN, NDC80, NDRG1, NDST2, NDUFAF2, NDUFAF7, NDUFB5, NEDD1,
NEDD4, NEDD4L, NEIL3, NEK2, NEK4, NEMP1, NES, NET1, NEURL1B, NF2, NFATC2IP, NFE2L3, NFKBID, NGF, NGLY1, NHERF2, NHP2, NHSL3, NICN1, NID2, NIP7, NIPAL3, NIT1, NKX3-1, NLN,
NLRP10, NME1, NME3, NMNAT1, NMRK1, NOC3L, NOC4L, NOL11, NOP16, NOP2, NOP56, NOP58, NOS3, NOSTRIN, NOTCH2NLA, NOTCH2NLB, NPB, NPIPB3, NPLOC4, NPM1, NQO1, NR2C2AP, NR4A2, NRGN, NRIP3,
NRK, NRM, NRP1, NSD2, NSF, NSG1, NSMCE4A, NSUN5, NT5E, NTN4, NTNG1, NUDT1, NUDT11, NUDT15, NUDT18, NUDT2, NUF2, NUP35, NUP37, NUP62, NUS1, NUSAP1, NXNL2, NXPE3, NXT1,
NXT2, OARD1, OAS3, OGFRL1, OGG1, OIP5, OLFML1, OLFML2B, ORAI1, ORC1, ORC2, ORC6, OSBP2, OSGIN1, OTUD4, OTUD6B, OXCT1, OXCT2, P2RX6, PA2G4, PABIR2, PAFAH1B2, PAICS, PAK4, PALM3,
PALS1, PANX2, PAOX, PAQR3, PAQR4, PAQR5, PAQR8, PARN, PARP1, PARP2, PARP3, PARPBP, PASK, PAXX, PBK, PC, PCLAF, PDCD2L, PDCD5, PDF, PDSS1, PDSS2, PEAR1, PEBP1, PEG10,
PEMT, PENK, PET117, PEX7, PFKL, PFKP, PFN2, PGAM1, PGD, PGGHG, PGM2, PHF19, PHF7, PHKA1, PHTF1, PI4K2B, PIAS3, PIF1, PIGA, PIGL, PIGN, PIGW, PIK3CB, PIK3CD, PIM2,
PIMREG, PIR, PITPNC1, PITPNM3, PITRM1, PKIB, PKM, PKMYT1, PKN1, PKN3, PKNOX2, PKP3, PLAAT3, PLAGL1, PLAT, PLAU, PLAUR, PLCB1, PLCD4, PLCXD1, PLD1, PLEC, PLEKHG4, PLEKHG4B, PLK1,
PLK4, PLOD2, PLP2, PLXNB3, PM20D2, PMEL, PMF1, PNKP, PNMA8A, PNO1, PNP, PNPLA3, POC1A, POFUT3, POGLUT3, POLA1, POLA2, POLD1, POLD2, POLD3, POLDIP3, POLE, POLE2, POLG2, POLN,
POLQ, POLR1E, POLR1G, POLR2D, POLR3G, POLR3K, POMK, POP1, POP5, POPDC1, POPDC3, PPAN, PPAT, PPIF, PPIL1, PPM1K, PPP1R14A, PPP1R14B, PPP1R35, PPP2R1B, PPP2R3B, PRAF2, PRC1, PRDM5, PRDX1,
PRELID1, PRELP, PRIM1, PRKAA2, PRKAG2, PRKAR2A, PRKCA, PRKG2, PRLR, PRMT1, PRMT3, PRMT5, PRMT6, PRPF4, PRPF40A, PRPH2, PRPS2, PRR11, PRR13, PRR16, PRR7, PRRT2, PRRX1, PRTFDC1, PRXL2B,
PRXL2C, PSEN2, PSG1, PSG7, PSG9, PSIP1, PSMA1, PSMA7, PSMC1, PSMC3, PSMC3IP, PSMC5, PSMD1, PSMD11, PSMD12, PSMD14, PSMD2, PSMD3, PSMD7, PSMG1, PSRC1, PTGDR2, PTGDS, PTGES, PTGES3,
PTGFR, PTGR1, PTGS2, PTMA, PTPN1, PTPN9, PTPRF, PTPRQ, PTRH1, PTS, PTTG1, PTX3, PUS1, PUS10, PUS7, PVR, PYGO2, QDPR, QPCTL, QTRT2, RAB11FIP2, RAB20, RAB26, RAB27A, RAB27B,
RAB36, RAB3B, RAB3D, RAB42, RAB5IF, RABGAP1L, RAC2, RAC3, RACGAP1, RAD18, RAD23A, RAD23B, RAD51, RAD51AP1, RAD51D, RAD54B, RAD54L, RAD54L2, RADX, RALA, RALB, RAN, RANBP1, RANGRF, RAP1A,
RAP1GAP2, RAP1GDS1, RAPGEF5, RAPGEFL1, RAPH1, RASA4, RASGRF2, RASGRP3, RASSF1, RASSF7, RBBP7, RBBP8, RBM14, RBM47, RBMX, RCAN1, RCAN3, RCC1, RCL1, RCN1, RCN2, RCOR2, RECQL4, REEP5, RELN,
REP15, RETSAT, REXO5, RFC2, RFC4, RFK, RFWD3, RFX8, RFXAP, RGCC, RGL3, RGS11, RGS17, RGS20, RGS4, RGS7, RHBDD1, RHBDF2, RHPN2, RILP, RIMS3, RIN1, RIPK2, RLIG1, RMDN1,
RMI1, RMI2, RNASEH2A, RND3, RNF112, RNF138, RNF14, RNF144B, RNF167, RNF182, ROBO4, RPA1, RPA3, RPE, RPL22L1, RPL39L, RPP21, RPP40, RPS6KA1, RPUSD2, RRAS2, RRM2, RRP1, RRP12, RRP15,
RRP36, RRS1, RSC1A1, RSKR, RSPH3, RTEL1, RTN3, RTN4, RUMY1, RUMY2, RUMY3, RUMY4, RUVBL1, RUVBL2, RWDD4, S100A10, S100A16, S100A2, S100A3, S100A4, S1PR1, SAAL1, SACM1L, SAMD10, SAMHD1,
SAP30, SAPCD2, SASS6, SAXO1, SBSN, SCCPDH, SCLT1, SCML1, SCN1B, SCN2B, SCN8A, SCN9A, SCP2, SDC1, SDF2L1, SDHAF3, SDHB, SEC23B, SEL1L3, SELENOT, SELPLG, SEMA3A, SEMA3B, SEMA6C, SEMA7A,
SENP3-EIF4A1, SEPTIN10, SEPTIN9, SERBP1, SERINC2, SERPINB2, SERPINB7, SERPINB9, SETD7, SF3B3, SFI1, SFMBT1, SFPQ, SFRP1, SFT2D2, SFXN2, SFXN4, SGCE, SGO1, SGO2, SGPP1, SH2B3, SH2D5, SH3D19, SH3GLB2,
SH3RF2, SH3RF3, SH3TC1, SH3TC2, SHANK1, SHC3, SHLD2, SHMT1, SHPK, SHROOM2, SIAE, SIPA1, SIRT7, SIX1, SKA1, SKA2, SKA3, SKAP2, SKP2, SLC12A8, SLC16A3, SLC16A4, SLC16A6, SLC17A9, SLC19A1,
SLC1A3, SLC1A5, SLC20A2, SLC22A4, SLC23A2, SLC25A10, SLC25A11, SLC25A19, SLC25A24, SLC25A30, SLC25A32, SLC25A40, SLC25A43, SLC25A53, SLC28A3, SLC2A1, SLC2A10, SLC2A13, SLC2A6, SLC31A2, SLC35A3, SLC35B4, SLC35E4, SLC35F3, SLC36A4,
SLC37A2, SLC37A4, SLC38A5, SLC39A10, SLC39A14, SLC3A2, SLC41A3, SLC43A3, SLC48A1, SLC7A1, SLC7A14, SLC7A2, SLC9A7, SLF1, SLFN11, SLIT2, SLK, SLX1A, SLX4IP, SLX9, SMAGP, SMC1A, SMC4, SMIM10, SMIM14,
SMIM3, SMIM30, SMIM43, SMS, SMURF1, SMYD5, SNAPC1, SNCG, SNIP1, SNRNP40, SNRPA, SNRPB, SNRPC, SNRPD1, SNRPF, SNRPG, SNTB1, SNU13, SNX24, SNX7, SOAT1, SOCS1, SORD, SOWAHC, SP140,
SPA17, SPAG1, SPAG5, SPATA20, SPATA31H1, SPATS2L, SPC24, SPC25, SPDL1, SPHK1, SPIN4, SPON2, SPOPL, SPRED3, SPRY2, SPRYD3, SPRYD7, SPTAN1, SPTBN1, SPTBN5, SQLE, SQOR, SQSTM1, SRBD1, SRGN,
SRM, SRRM2, SRRT, SRSF1, SRSF3, SRSF7, SRXN1, SSPN, SSRP1, ST6GALNAC6-1, STAG3, STAMBPL1, STARD13, STAT2, STAT5A, STAT6, STAU2, STC1, STEAP1, STEAP1B, STEAP2, STIL, STIP1, STK17B, STK32B,
STMN1, STPG1, STRADB, STRIP2, STX1A, STX1B, STXBP4, SUCLG2, SUCO, SULT1A1, SUMO2, SUPT16H, SUSD5, SUV39H1, SUV39H2, SYNJ2BP, SYNPO2L, SYT16, SYTL2, SYTL3, SYTL4, TACC1, TACC2, TACC3, TAF1A,
TAF1B, TAGLN2, TAGLN3, TALDO1, TANGO6, TARBP1, TBC1D19, TBC1D4, TBC1D5, TBL1X, TCEA1, TCEAL1, TCF19, TCF21, TCHP, TCOF1, TCTA, TDP1, TDRD7, TEC, TEDC1, TEDC2, TEFM, TENT5B, TESMIN,
TEX30, TFAM, TFAP2C, TGDS, TGFBR3, THAP10, THAP12, THAP5, THEM4, THEM6, THEMIS2, THOC3, THOP1, THSD1, THTPA, THUMPD1, TICAM2, TICRR, TIE1, TIMELESS, TIMM10, TIMM10B, TIPE1, TIPIN, TK1,
TKT, TLCD1, TLCD2, TLR6, TM4SF1, TM7SF2, TMCC3, TMCO4, TMED8, TMEFF2, TMEM106A, TMEM109, TMEM126A, TMEM129, TMEM130, TMEM141, TMEM143, TMEM14B, TMEM154, TMEM156, TMEM158, TMEM170B, TMEM171, TMEM200B, TMEM237,
TMEM255B, TMEM263, TMEM35B, TMEM41B, TMEM44, TMEM69, TMEM87B, TMSB15A, TMT1B, TNFAIP2, TNFAIP6, TNFRSF11B, TNFRSF1B, TNKS2, TNNT2, TOE1, TOM1L1, TOMM34, TOMM40, TONSL, TOP2A, TOPBP1, TOR1AIP2, TOX2, TPD52L2,
TPGS2, TPM3, TPMT, TRA2A, TRA2B, TRABD, TRABD2A, TRAF2, TRAF3, TRAFD1, TRAIP, TRAP1, TRDMT1, TRHDE, TRIB3, TRIM14, TRIM16, TRIM25, TRIM47, TRIM55, TRIM59, TRIM6, TRIM65, TRIM69, TRIP13,
TRIP4, TRMT10A, TRMT10C, TRMT11, TRMT6, TRNP1, TRPA1, TRPV2, TRPV3, TSEN15, TSEN2, TSLIG1, TSPAN10, TTC27, TTC4, TTC8, TTF2, TTK, TTLL12, TTLL4, TTYH3, TUBA1A, TUBA1C, TUBA4A, TUBB2A,
TUBB2B, TUBB3, TUBB4B, TUBB6, TUBG1, TUBG2, TUBGCP4, TUSC3, TVP23B, TWF1, TWF2, TXN, TXNDC11, TXNDC9, TXNRD1, TXNRD3, TYMS, UAP1, UBALD2, UBE2C, UBE2J1, UBE2S, UBE2T, UBIAD1, UBL3,
UBL4A, UBXN11, UBXN2A, UCHL1, UCHL3, UCHL5, UCK2, UCP2, UGCG, UGGT1, UGP2, UHRF1, UHRF2, UMAD1, UNKL, UPP1, UQCC3, UQCC5, USP1, USP10, USP13, USP38, USP44, USP54, UTP18,
UTP20, VAMP5, VAMP8, VARS1, VBP1, VCP, VEPH1, VGF, VGLL3, VPS13A, VPS54, VRK1, VRK2, VWA1, WDFY2, WDHD1, WDR12, WDR26, WDR4, WDR47, WDR5, WDR62, WDR76, WDR89, WNK4,
WNT16, WNT3, WNT5B, WNT7B, WRAP53, WWC1, WWTR1, XDH, XKR5, XPO6, XPOT, XRCC2, XRCC3, XRCC5, XRCC6, XTBD1, XYLB, YARS1, YBEY, YEATS4, YPEL5, YTHDF2, YWHAQ, YY2, ZBTB18,
ZBTB42, ZCCHC9, ZDHHC11, ZDHHC2, ZDHHC20, ZDHHC24, ZFPM2, ZGRF1, ZMYM1, ZMYND19, ZNF106, ZNF114, ZNF185, ZNF22, ZNF239, ZNF28, ZNF280B, ZNF367, ZNF385D, ZNF483, ZNF492, ZNF519, ZNF530, ZNF573, ZNF587B,
ZNF677, ZNF692, ZNF695, ZNF699, ZNF710, ZNF714, ZNF724, ZNF726, ZNF730, ZNF736, ZNF829, ZNF90, ZNG1F, ZRANB3, ZW10, ZWILCH, ZWINT, ZYG11A

Targets supported by qCLASH (2):
MT-ND4L, RELCH
